Organism: Mus musculus
Source: Enrichr library KOMP2 Mouse Phenotypes 2022
Set type: genes associated with a phenotype
Resource: https://www.mousephenotype.org/

Genes (311):
Actr5, Acvr1, Acvr1b, Ahcy, Alg10, Alg8, Alg9, Anapc4, Ankfy1, Ap2s1, Aph1a, Arf4, Arhgap29, Armc2, Arpc1a, Asf1a, Atp1b3, Atp6v0a1, Atp6v0d1, Atp6v1b2, Atp6v1c1, Atp6v1d, Aurka, B2m, B3galt6,
B4galt5, B4gat1, Bcs1l, Bmp4, C2cd3, Casc3, Ccnq, Cdc20, Cdc42, Cdc7, Cdca5, Cdk9, Cenpo, Cep83, Chd1, Chmp7, Chp1, Ciao2b, Cinp, Clcc1, Cnep1r1, Coa5, Coq2, Coq6, Coq8b,
Cox15, Cox18, Cox19, Cox4i1, Cr1l, Cript, Crybg1, Csk, Ctdp1, Cul2, Cul5, Dbf4, Ddost, Ddx1, Ddx41, Ddx54, Dhfr, Dhx30, Dicer1, Dmap1, Dnajc9, Dnm2, Dpm3, Dstn, Dync2i1,
Eaf1, Ehbp1, Ehmt2, Eif1ad, Eif2b3, Eif2b4, Elof1, Emc6, Eomes, Erc1, Ercc3, Erf, Exoc4, Exoc8, Exosc3, Exosc8, Fastkd5, Fgf8, Fgfr1, Fkbpl, Flii, Flnc, Fnta, Folr1, Foxo1,
Fth1, Furin, Fzd2, Gart, Gata2, Gch1, Get1, Gfpt1, Gjc1, Glmn, Glrx3, Gna13, Gnpda1, Got1, Gpaa1, Gps1, Gpx4, Gtf2b, Gtf2e2, Gtf2h3, Gxylt1, Hace1, Ppox, Hibch, Hspa5,
Ifng, Ift172, Ift43, Ift52, Ift54, Ik, Il6st, Ints10, Ipo11, Ipo9, Ippk, Isca1, Itgb8, Iws1, Junb, Kat5, Kcna10, Kctd5, Kdm8, Krit1, Lamtor1, Lamtor4, Lemd2, Lmbrd1, Lss,
Map3k7, Mcm4, Mdh1, Mdh2, Med1, Med11, Med28, Mettl16, Mettl3, Mims1, Atr, Mrm3, Mrpl18, Mrpl47, Mrpl51, Mrps25, Mtch2, Mtpap, Mvk, Mybl2, Naa38, Nadk2, Nae1, Nampt, Nans,
Ncoa5, Ndufaf8, Ndufs2, Nme6, Nodal, Nol10, Nr2c2, Nr6a1, Nsf, Nsmce1, Nsmce2, Opa1, Oxa1l, P4hb, Pak2, Palb2, Parg, Pcgf1, Pde12, Pdhb, Pdss2, Pes1, Pgm1, Pi4ka, Pibf1,
Pigh, Pigm, Pigq, Pik3c2a, Plk1, Plod3, Plpp3, Pmm2, Pnn, Pola2, Polr2h, Polr3a, Polr3b, Ppa2, Pparg, Ppp1r35, Prdm10, Prep, Prpf18, Prpf3, Prune1, Ptpn12, Rad1, Rad9a, Ranbp2,
Rapgef2, Rasa1, Rbpj, Rgp1, Rint1, Rnaseh2a, Rnmt, Romo1, Rpa1, Rprd2, Rptor, Rrs1, Rtraf, Sacm1l, Sbno1, Sdhc, Sec31a, Sec63, Septin11, Slbp, Slc30a9, Slc35b4, Slc39a4, Slc39a7, Slc40a1,
Rft1, Smo, Snapc1, Snapin, Snrnp27, Sptssa, Spty2d1, Srd5a3, Srp9, Srprb, Stt3b, Stx18, Stx3, Suclg1, Sufu, Sugt1, Taf8, Tango6, Tars2, Tasor, Tatdn2, Tbx4, Tead1, Tedc2, Tek,
Tfeb, Tfrc, Thap1, Thoc6, Timm22, Timm50, Tiprl, Tkt, Tm9sf2, Tmem237, Tmem41b, Tmem70, Tnnc1, Traf7, Trpm7, Tspan14, Ttbk2, Ubp1, Ubr4, Uqcrc1, Uqcrq, Urm1, Usb1, Vps13d, Vps25,
Vrk1, Wars2, Washc3, Wdr12, Wdr24, Wee1, Xrcc3, Yipf5, Zc3h8, Zmiz2, Zmym2

Gene list: Embryonic Lethality Prior To Tooth Bud Stage (MP:0013293)
